Organism: Homo sapiens
Source: Probes & Drugs

Targets (8):
- EGFR (epidermal growth factor receptor): inhibitor; biochemical pActivity 7.82; cellular pActivity 7.82
- ERBB2 (erb-b2 receptor tyrosine kinase 2): cellular pActivity 4.28
- FBXO3 (F-box protein 3): biochemical pActivity 6.5
- KMT2A (lysine methyltransferase 2A): biochemical pActivity 4.85
- MEN1 (menin 1): biochemical pActivity 4.85
- MKNK1 (MAPK interacting serine/threonine kinase 1): biochemical pActivity 5.77
- RORC (RAR related orphan receptor C): biochemical pActivity 4.9
- TNK2 (tyrosine kinase non receptor 2): biochemical pActivity 6.7

Compound: PD 158780
